GTSF1L (Homo sapiens): relations recorded in curated interaction databases

GTSF1L interacts with GSC2 (IntAct/BioGRID) [PMID 32296183]; HELLS (IntAct/BioGRID) [PMID 32296183]; PRUNE1 (BioGRID) [PMID 33961781]; THUMPD3 (BioGRID) [PMID 33961781]; VPS26B (BioGRID) [PMID 33961781]; WDR54 (BioGRID) [PMID 33961781].